Organism: Homo sapiens
Source: Harmonizome dataset Reactome Pathways 2024
Set type: pathway
Association: protein-pathway associations from curated pathways
Measurement: association by literature curation

Genes (41):
- ADCY4 (adenylate cyclase 4)
- ITPR3 (inositol 1,4,5-trisphosphate receptor type 3)
- PRKCA (protein kinase C alpha)
- GRK2 (G protein-coupled receptor kinase 2)
- PRKCE (protein kinase C epsilon)
- CAMK2G (calcium/calmodulin dependent protein kinase II gamma)
- CAMK2A (calcium/calmodulin dependent protein kinase II alpha)
- CALM1 (calmodulin 1)
- NBEA (neurobeachin)
- PDE1A (phosphodiesterase 1A)
- PLCG1 (phospholipase C gamma 1)
- ITPR2 (inositol 1,4,5-trisphosphate receptor type 2)
- PRKACB (protein kinase cAMP-activated catalytic subunit beta)
- CAMK2B (calcium/calmodulin dependent protein kinase II beta)
- PRKCD (protein kinase C delta)
- ADCY2 (adenylate cyclase 2)
- ADCY3 (adenylate cyclase 3)
- KPNA2 (karyopherin subunit alpha 2)
- ITPR1 (inositol 1,4,5-trisphosphate receptor type 1)
- PRKACG (protein kinase cAMP-activated catalytic subunit gamma)
- ADCY9 (adenylate cyclase 9)
- AHCYL1 (adenosylhomocysteinase like 1)
- CAMKK2 (calcium/calmodulin dependent protein kinase kinase 2)
- ADCY6 (adenylate cyclase 6)
- PDE1C (phosphodiesterase 1C)
- ADCY1 (adenylate cyclase 1)
- PRKACA (protein kinase cAMP-activated catalytic subunit alpha)
- CAMK4 (calcium/calmodulin dependent protein kinase IV)
- CAMK2D (calcium/calmodulin dependent protein kinase II delta)
- PRKAR1B (protein kinase cAMP-dependent type I regulatory subunit beta)
- CREB1 (cAMP responsive element binding protein 1)
- PRKCG (protein kinase C gamma)
- PRKAR2B (protein kinase cAMP-dependent type II regulatory subunit beta)
- ADCY8 (adenylate cyclase 8)
- PDE1B (phosphodiesterase 1B)
- PRKAR1A (protein kinase cAMP-dependent type I regulatory subunit alpha)
- PRKAR2A (protein kinase cAMP-dependent type II regulatory subunit alpha)
- CAMKK1 (calcium/calmodulin dependent protein kinase kinase 1)
- ADCY7 (adenylate cyclase 7)
- PRKX (protein kinase cAMP-dependent X-linked catalytic subunit)
- ADCY5 (adenylate cyclase 5)

Gene set: DAG and IP3 signaling
Link: https://reactome.org/PathwayBrowser/#/R-HSA-1489509
